Transcription factor: ZBTB2 (zinc finger and BTB domain containing 2)
Species: Homo sapiens
Database: ChEA3 tissue library, upper GI
Content: genes co-expressed with the factor in samples of this tissue

Co-expressed genes (300):
PIP5K1A, KCTD5, EIF4G1, FASTKD5, SH2D2A, PKDREJ, NONO, YWHAG, OXCT2, CUZD1, FAM53A, ULBP3, IARS2, TPI1P2, RP11-500M8.7, CCT5, GARS1, TSSK6, TSSK5P, VAX2, GJA3, COL17A1, TBL1Y, RP11-989E6.13, MATN3,
YBX1, RP11-598P20.3, MTSS2, EIF3C, AP2M1, HOXD11, RP11-262H14.5, MYOF, LMNB1, POM121, NSUN2, MSN, HOXD13, CCDC71, ANXA2P1, SCD, HMX1, CAPN1, RP11-1166P10.1, PDIA3, RAVER1, SLC9A3P2, SSTR5, EIF3B, NDOR1,
PRPS1P2, SPR, PKM, NLGN4Y, ACTR2, EGFR, UBQLN1, CPNE1, IQCJ-SCHIP1, RASSF10, NEK2P4, TEX19, ARF3, TPD52L2, HDGF, FSCN1P1, NECAB2, POTEF, RP11-553P9.1, VSTM5, PAX7, GEMIN8P4, ZNF572, CCT3, RP11-146E13.5,
DHX9, EIF5A, ITGA6, ALX4, FSCN1, RP11-603B24.2, XRCC6P2, SLC25A5P5, KLK14, BNC1, PSPHP1, MROH6, GANAB, HSPD1, ALG1L6P, AL021546.6, CAPRIN1, MARS1, MMP14, RP11-274B21.4, SURF4, KRT9, ISY1-RAB43, SRP9P1, HSP90AB1,
GPC1, UCN2, PADI3, SHMT2, TIGD3, CSE1L, EIF4H, CDC25B, SLC7A5, MOCOS, NUP210, RP11-12M9.4, IRX4, FIBCD1, CCT6A, SSU72L5, EEF1A1P16, HOXC10, SSU72L2, YWHAZP4, IRAK1, INHA, RP11-439L8.2, PLS3, LMNA,
PRNP, KLRG2, CLSTN1, TEKTIP1, SEC61A1, AC006486.9, PFN1, HNRNPA3P12, CAV1, HDLBP, HOXB9, TLX1, SLC3A2, ATP5F1B, ALDOA, HOXD9, KRT74, RP4-641G12.4, AGRN, YWHAZP2, CCNE1, SENP3-EIF4A1, XPOT, YBX1P2, DUSP5P1,
KCNJ5-AS1, WNT3A, LPCAT1, XRCC6, GTF2IP4, OAS3, KDM1A, WNT7B, C1QL4, EMX1, SRXN1, TNFRSF12A, RP11-244F12.1, HNRNPK, RP5-961K14.1, ARHGDIA, MYH9, GP1BA, DDX3Y, PAK6, SUMF2, AC090945.1, AEN, LHX3, KHSRP,
CDH3, BNIP3P11, YWHAZ, RANGAP1, OLA1, EEF1A1P29, NRG1, EIF4A1P10, PABPC1, SNRPFP1, TVP23C-CDRT4, HSPA9, SAPCD2, AHCY, VOPP1, EN1, MFN2, GAPDH, ABHD17AP4, UBQLN4P1, NUCLEOLIN, CRYBB2, GAPDHP38, PRAMEF17, ESPNL,
SLC16A1, EEF1A1P26, NUP188, YTHDF1, ADAR, AC011290.5, SEPTIN9, RPN2, NOP2, MYBBP1A, MYBL2, TARS1, KRT8P14, ITGB4, FOXM1, FASN, KRT8P13, RP11-61N20.3, PPIAP9, TFAP2C, AIFM2, SLC39A1, UNC13D, KRT8P48, GAPDHP69,
SPINDOC, TP53TG5, UGT1A3, TPM3, PSME2P2, PSAT1, PGAM1, RPS2P5, GAPDHP65, GART, NUDT4B, NUDT4P2, UCN, MTX1LP, CYP26C1, PPM1G, CS, GOT2, NOLC1, ACTBP1, DLST, ZNF890P, PLK1, HOXD12, ELF4,
ACTG1P15, SF3B2, KLK6, ARTN, PCNPP1, PSMD2, FLII, MCM7, EIF4A1P7, SLC7A8, ATP1A1, CTSZ, AC005336.4, HOXC13, YBX2, EPHB4, HSPE1P3, RPL4P1, GPR39, FERMT1, CCT5P2, RPL9P29, AJUBA, PCSK9, ACTBP2,
HSPE1-MOB4, LGALS3BP, G6PD, CCDC187, CDC42EP4, UCP3, HSPD1P5, RP11-5P18.10, GSR, P4HB, LSM14B, HOXC9, WNT10A, NUTM2G, CD44, MT-CO1, XRCC6P5, ALYREF, PSMD3, KRT8P18, NSMF, RP5-850E9.3, HNRNPA1P26, ACTB, ZNF488
